Organism: Arabidopsis thaliana
Source: Gene Ontology annotations
Aspect: molecular function
Evidence codes: IBA biological aspect of ancestor; IEA electronic annotation; IMP mutant phenotype

Genes annotated directly (1):
- FAAH (fatty acid amide hydrolase): enables, IMP PMID:16880402; IBA; IEA

GO term: N-(long-chain-acyl)ethanolamine deacylase activity
Catalysis of the reaction: H2O + N-(long-chain-acyl)ethanolamine = ethanolamine + a fatty acid.
Identifier: GO:0047412
Synonyms: acylethanolamine amidase activity; N-(long-chain-acyl)ethanolamine amidohydrolase activity; N-acylethanolamine amidohydrolase activity
Parent terms: is a hydrolase activity, acting on carbon-nitrogen (but not peptide) bonds, in linear amides
